IFN-gamma pathway
Homo sapiens, Harmonizome dataset PID Pathways

Link: http://public.ndexbio.org/#/network/51b1ed75-6193-11e5-8ac5-06603eb7f303
Set type: pathway
Association: protein-pathway associations from curated pathways
Measurement: association by literature curation

Genes (39):
- AKT1 (AKT serine/threonine kinase 1)
- CAMK2A (calcium/calmodulin dependent protein kinase II alpha)
- CAMK2B (calcium/calmodulin dependent protein kinase II beta)
- CAMK2D (calcium/calmodulin dependent protein kinase II delta)
- CAMK2G (calcium/calmodulin dependent protein kinase II gamma)
- CASP1 (caspase 1)
- CBL (Cbl proto-oncogene)
- CEBPB (CCAAT enhancer binding protein beta)
- CREBBP (CREB binding lysine acetyltransferase)
- CRKL (CRK like proto-oncogene, adaptor protein)
- DAPK1 (death associated protein kinase 1)
- EP300 (EP300 lysine acetyltransferase)
- IFNG (interferon gamma)
- IFNGR1 (interferon gamma receptor 1)
- IL1B (interleukin 1 beta)
- IRF1 (interferon regulatory factor 1)
- IRF9 (interferon regulatory factor 9)
- JAK1 (Janus kinase 1)
- JAK2 (Janus kinase 2)
- MAP2K1 (mitogen-activated protein kinase kinase 1)
- MAP3K1 (mitogen-activated protein kinase kinase kinase 1)
- MAP3K11 (mitogen-activated protein kinase kinase kinase 11)
- MAPK1 (mitogen-activated protein kinase 1)
- MAPK3 (mitogen-activated protein kinase 3)
- MTOR (mechanistic target of rapamycin kinase)
- PIAS1 (protein inhibitor of activated STAT 1)
- PIAS4 (protein inhibitor of activated STAT 4)
- PIK3CA (phosphatidylinositol-4,5-bisphosphate 3-kinase catalytic subunit alpha)
- PIK3R1 (phosphoinositide-3-kinase regulatory subunit 1)
- PRKCD (protein kinase C delta)
- PTGES2 (prostaglandin E synthase 2)
- PTPN11 (protein tyrosine phosphatase non-receptor type 11)
- RAP1A (RAP1A, member of RAS oncogene family)
- RAP1B (RAP1B, member of RAS oncogene family)
- RAPGEF1 (Rap guanine nucleotide exchange factor 1)
- SMAD7 (SMAD family member 7)
- SOCS1 (suppressor of cytokine signaling 1)
- STAT1 (signal transducer and activator of transcription 1)
- STAT3 (signal transducer and activator of transcription 3)
